Disease: retinitis pigmentosa 12
Species: Rattus norvegicus
Database: Rat Genome Database disease ontology annotations
Description: A retinitis pigmentosa that has material basis in mutation in the CRB1 gene on chromosome 1q31.3.
Identifier: DOID:0110358
Synonyms: retinitis pigmentosa with or without paraarteriolar preservation of retinal pigment epithelium; RP12; RP WITH OR WITHOUT PPRPE; RP WITH OR WITHOUT PRESERVED PARAARTERIOLE RETINAL PIGMENT EPITHELIUM
Parent terms: is a autosomal recessive disease; is a retinitis pigmentosa
Evidence codes: ISO sequence orthology; ISS sequence or structural similarity

Genes annotated directly (1):
- Crb1 (crumbs cell polarity complex component 1): ISO from CTD; ISO from OMIM; ISO from ClinVar PMID:10508521; 1 more
